Gene set: growth factor activity (GO:0008083)
Species: Danio rerio
Database: FishEnrichr library GO Molecular Function 2018
Set type: genes annotated to a Gene Ontology molecular function

Genes (36):
- smtla (somatolactin alpha)
- csf3a (colony stimulating factor 3 (granulocyte) a)
- vegfd (vascular endothelial growth factor D)
- cntf (ciliary neurotrophic factor)
- gh1 (growth hormone 1)
- hbegfb (heparin binding EGF like growth factor b)
- ptn (pleiotrophin)
- il11a (interleukin 11a)
- clec11a (C-type lectin domain containing 11A)
- ngfa (nerve growth factor a (beta polypeptide))
- areg (amphiregulin)
- vegfbb (vascular endothelial growth factor Bb)
- ada2a (adenosine deaminase 2a)
- ntf3 (neurotrophin 3)
- vegfc (vascular endothelial growth factor c)
- bdnf (brain derived neurotrophic factor)
- vegfba (vascular endothelial growth factor Ba)
- btc (betacellulin, epidermal growth factor family member)
- mstnb (myostatin b)
- mdkb (midkine b)
- smtlb (somatolactin beta)
- pgfb (placental growth factor b)
- ada2b (adenosine deaminase 2b)
- fgf1a (fibroblast growth factor 1a)
- csf3b (colony stimulating factor 3 (granulocyte) b)
- vegfaa (vascular endothelial growth factor Aa)
- epgn (epithelial mitogen homolog (mouse))
- osgn1 (oxidative stress induced growth inhibitor 1)
- hbegfa (heparin binding EGF like growth factor a)
- m17 (IL-6 subfamily cytokine M17)
- il11b (interleukin 11b)
- tgfa (transforming growth factor, alpha)
- ngfb (nerve growth factor b (beta polypeptide))
- vegfab (vascular endothelial growth factor Ab)
- mdka (midkine a)
- osgin2 (oxidative stress induced growth inhibitor family member 2)
